GO term: regulation of mitochondrial mRNA stability
Species: Macaca mulatta
Database: Gene Ontology annotations
Description: Any process that modulates the propensity of mitochondrial mRNA molecules to degradation. Includes processes that both stabilize and destabilize mitochondrial mRNAs.
Identifier: GO:0044528
Parent terms: is a regulation of mRNA stability
Aspect: biological process
Evidence codes: IBA biological aspect of ancestor; IEA electronic annotation

Genes annotated directly (3):
- FASTK (Fas activated serine/threonine kinase): involved in, IEA; IBA
- FASTKD1 (FAST kinase domains 1): involved in, IEA; IBA
- PDE12 (phosphodiesterase 12): involved in, IEA

Genes annotated directly: involved in, IBA; IEA (4):
FASTKD2 FASTKD3 FASTKD4 FASTKD5
